IRIS COLOR (L COORDINATE)
Homo sapiens, Enrichr library GWAS Catalog 2025

Set type: genes mapped to variants associated with a trait
Resource: https://www.ebi.ac.uk/gwas

Genes (24):
ADAMTSL1, APBB2, ARHGAP32, CARMIL1, CELSR1, CLEC17A, CNTN6, FHIT, HERC2, LRRC4C, NOS1AP, NWD2, OCA2, RAB5A, RERG, ROR2, SCML4, SEC22B, SIM1, STUM, TRANK1, ZBBX, ZMAT4, ZNF304
